Organism: Schizosaccharomyces pombe
Source: PomBase single-locus phenotype annotations

Genes whose perturbation gives this phenotype (3):
- hmg1 (3-hydroxy-3-methylglutaryl-CoA reductase Hmg1): hmg1-1 (partial_amino_acid_deletion, Not assayed or wild type, Substance quantification) PMID:23145048
- mga2 (IPT/TIG ankyrin repeat-containing transcription regulator): mga2delta (deletion, Substance quantification) PMID:27053105
- erg5 (C-22 sterol desaturase Erg5): erg5delta (deletion, Substance quantification) PMID:23145048

Phenotype: decreased cellular lanosterol level
A cell phenotype observed in the vegetative growth phase of the life cycle in which the amount of lanosterol measured in a cell is lower than normal.
Identifier: FYPO:0002324
Synonyms: decreased cellular lanosterol level during vegetative growth; reduced cellular lanosterol level
Parent terms: is a decreased cellular sterol level
